neural tube closure
Bos taurus, Gene Ontology annotations

The last step in the formation of the neural tube, where the paired neural folds are brought together and fuse at the dorsal midline.

Identifier: GO:0001843
Parent terms: is a tube closure; part of primary neural tube formation
Aspect: biological process
Evidence codes: IEA electronic annotation; ISS sequence or structural similarity

Genes annotated directly (2):
- LMO4 (LIM domain only 4): involved in, ISS
- PHACTR4 (phosphatase and actin regulator 4): involved in, ISS

Genes annotated directly: involved in, IEA (10):
- CELSR1 (cadherin EGF LAG seven-pass G-type receptor 1)
- DEAF1 (DEAF1 transcription factor)
- FUZ (fuzzy planar cell polarity protein)
- LRP2 (LDL receptor related protein 2)
- MTHFD1L (methylenetetrahydrofolate dehydrogenase (NADP+ dependent) 1 like)
- PLXNB2 (plexin B2)
- PRICKLE1 (prickle planar cell polarity protein 1)
- SCRIB (scribble planar cell polarity protein)
- TGFB1 (transforming growth factor beta 1)
- TRAF6 (TNF receptor associated factor 6)
